# main axon

Organism: Homo sapiens
Source: Harmonizome dataset COMPARTMENTS Curated Protein Localization Evidence Scores
Set type: cellular component
Association: protein-cellular component associations by integrating evidence from manual literature curation
Measurement: association by literature curation

The main axonal trunk, as opposed to the collaterals. (Gene Ontology, GO_0044304)

Genes (49):
MYOC, SIRT2, PARD3, CRHBP, SPOCK1, ROBO2, NCMAP, ERMN, CNTNAP2, ANK3, NFASC, DLG4, SCN8A, NRCAM, CNTN2, SPTBN1, SPTBN4, EPB41L3, KCNA2, KCNA1, SCN1B, KCNAB2, KCNQ3, CNTNAP1, SCN2A,
KCNQ2, BIN1, SLC1A2, CCK, UCN, DAG1, CDH1, CLDN5, MAG, TNFRSF1B, ROBO1, UCN3, MBP, CAMK2D, ADORA1, KCNC3, KCNJ11, MAPK8IP3, DLG1, ANK1, MYO1D, CRH, DLG2, SCN1A
